Rb-E2F complex
Sus scrofa, Gene Ontology annotations

A multiprotein complex containing a heterodimeric E2F transcription factor and a Retinoblastoma (Rb) family member. This complex is capable of repressing transcription of E2F-regulated genes in order to regulate cell cycle progression.

Identifier: GO:0035189
Synonyms: retinoblastoma-E2F complex
Parent terms: is a RNA polymerase II transcription regulator complex
Aspect: cellular component
Evidence codes: IBA biological aspect of ancestor; IEA electronic annotation

Genes annotated directly (3):
- TFDP1 (transcription factor Dp-1): part of, IEA
- E2F1 (E2F transcription factor 1): part of, IBA; IEA
- RB1 (RB transcriptional corepressor 1): part of, IBA; IEA
